Compound: WAY-624647
Species: Homo sapiens
Database: Probes & Drugs

Targets (8):
- HTT (huntingtin): biochemical pActivity 4.45
- ALDH1A1 (aldehyde dehydrogenase 1 family member A1): biochemical pActivity 5.55
- EBNA1: biochemical pActivity 5.28
- SMN1 (survival of motor neuron 1, telomeric): biochemical pActivity 4.9
- KDM4E (lysine demethylase 4E): biochemical pActivity 4.4
- RAB9A (RAB9A, member RAS oncogene family): biochemical pActivity 5.8
- TSHR (thyroid stimulating hormone receptor): biochemical pActivity 4.6
- NPC1 (NPC intracellular cholesterol transporter 1): biochemical pActivity 5.6
